Regulator: Sugp1 (SURP and G patch domain containing 1)
Species: Mus musculus
Database: RegNetwork

Targets (63):
Ccar1, Cdc40, Clp1, Cpsf1, Cpsf2, Cpsf3, Cpsf7, Cstf2, Cstf3, Dhx38, Dhx9, Eftud2, Foxp3, Gtf2f1, Gtf2f2, Hnrnpa0, Hnrnpa2b1, Hnrnpf, Hnrnpu, Hnrnpul1, Lsm2, Ncbp1, Ncbp2, Pcbp1, Pcbp2,
Polr2b, Polr2d, Polr2e, Polr2f, Polr2g, Polr2h, Polr2i, Polr2j, Polr2k, Polr2l, Prpf4, Prpf6, Prpf8, Rbm5, Sf3a1, Sf3a3, Sf3b1, Sf3b2, Sf3b3, Sf3b4, Sf3b5, Sf3b6, Smc1a, Snrnp200, Snrnp40,
Snrnp70, Snrpa1, Snrpd1, Snrpd3, Snrpf, Snrpg, Srsf1, Srsf11, Srsf6, Srsf9, U2af1, U2af2, Upf3b
